Organism: Homo sapiens
Source: Harmonizome dataset TISSUES Experimental Tissue Protein Expression Evidence Scores (part 3 of 3)
Set type: tissue
Association: protein-tissue associations by integrating evidence from experimental studies
Measurement: association by data aggregation

Genes, continued:
KDM5C DEMA1 GYS2 ETV5 SNF8 TCEAL3 TCEAL2 TCEAL1 TCEAL7 TCEAL5 TCEAL4 WIZ CDR2 CDR1 UBE2Q1 ASS1 SPN SP1 SP2 GOLIM4 SPPL2C UGCG CYP27B1 FBXL16 SDK2
GRP AFTPH ATP1A3 ATP1A2 SPHK1 IFT80 GPT2 NAALAD2 CREB1 DPYSL2 TMC6 TMC1 TMC8 RSPH3 LARP4B ASGR1 HLA-DPA1 KIAA1191 ZAP70 DNAJA4 MRPL20 RAPH1 TSHZ2 MYO1D MYO1B
DENND6B BCR CEP57 NEMF LGALS3 LGALS4 LPGAT1 TBC1D3 WRAP53 JCHAIN LGTN EIF1AX BMP1 MTURN RASSF8 RASSF2 CHD6 CHD9 SKIC2 TTC5 TTC1 CAPG GRPEL1 CYRIA RMI1
IL6ST SBF2 CDC73 BCAT2 PHPT1 RRP1B DIO2 BRF1 CAMSAP2 ACAT1 LIMD2 IL2RG MDH1B CMTR2 SLC37A3 SLC37A4 CDK13 CDK17 MMP28 B3GNT3 B3GNT9 HLA-DRB4 YIF1A TMCO5A HJV
AAMP IL6R ATG16L1 DDX21 TRUB1 PARD6B MTNAP1 NT5E PTCD1 GET3 FST RUMY4 SLC43A3 UBE2O SLC44A1 MSI2 C1D COQ9 HBB GPR108 MGMT RNF8 RNF6 RNF7 PRPF40A
SIRAL1 RECQL ACTR8 ACTR6 ACTR2 HYDIN HIPK3 LEMD2 LEMD1 NAPB LARP6 LARP7 GPATCH3 LGR4 CDKN1B CDKN1A TMEM127 FOXJ3 TMEM129 SLC35B3 SLC35B4 S100A9 S100A1 LONRF1 TCFL5
PMS2P1 ANKRD11 ADAT1 TMEM35A TUSC2 GNG11 GNG12 NOTCH2NLA NUDCD1 GMNN LUM TIMMDC1 NUDT11 STX3 STX7 PHYKPL GNPTG NKTR KIF2A ENSA CFAP91 KIF23 JKAMP OPRPN SMURF1
SUSD6 CFAP100 CCDC34 COPG2 PDZK1 GTPBP4 PRORP CWC15 SMS PCGF2 PCGF5 STC1 STC2 DPPA4 ZBTB32 SMC1A NDUFV2 TRIM44 PFDN2 PFDN4 MTHFS DTNB GAGE12F PDE4DIP LATS2
F9 CHL1 ERLIN1 PLP2 CPSF1 MROH1 TTLL7 TTLL6 TCIM NOA1 FAM229B TTPA KLKB1 ROMO1 SGO2 CD68 SRP68 ISCU GLIS2 C1QB DCP1B DCP1A USP13 G6PC1 ERP44
SREBF2 OXCT1 TSSK2 MTA3 CUBN POLR3GL PARP12 EVL BACH1 PAM16 WSB2 RPS6KA2 SLCO1B1 SPP2 MYL6B CA12 CA11 RAB20 PPP2R3A NQO2 LEFTY2 FAM120AOS KIAA0930 ELK4 TNS1
C1orf21 COX10 COX15 COX16 ALCAM TPM4 FOXB1 FBXW4 FBXW7 ETFA TGFBR1 ETFB TPMT YKT6 TJP1 TUB TOR1A TDRKH PER3 PNRC1 PNRC2 TMEM79 TMEM70 TMEM74 RPUSD1
AKAP19 MGARP TDRD9 TDRD1 WDR59 OBSCN-AS1 TLK1 TLK2 USP50 ASCC1 HPGD ZNF518B TACC3 ZNF552 ZNF559 PCDH9 ATF5 ATF3 ATF2 PTGER3 SNRNP25 SNRNP27 INS BHLHE40 ECHDC1
PLSCR4 ABCG5 DNTTIP2 SARDH HAS2 KNSTRN CA2 CYP4F12 CYP4F11 POSTN SAV1 CXCL3 CXCL2 AP2S1 THRSP GCKR UBE2H UBE2K UBE2M UBE2F NDUFA6 NDUFA2 NDUFA3 NDUFA1 NDUFA8
ASMT BIRC6 ANKRD17 ANKRD12 MNS1 HIBADH HAUS6 MYD88 TNFAIP3 DTX3L ARL17A TOMM70 ARHGEF10 ARHGEF11 ARHGEF17 SGK3 SLC39A9 SLC39A3 SLC39A5 SLC39A7 PSIP1 RBM7 CAT COA5 COA3
OGN UFC1 TOP6BL ALYREF MOAP1 PMFBP1 VAMP2 VRK1 VRK2 NR2C2 NR2C1 SLC23A3 PLEKHB1 SEC13 GIMAP4 GIMAP6 RITA1 SNTB2 CORO1B CORO1A MID1 GOSR2 HECTD3 FLI1 SPECC1L
PLXNB1 SIRT7 SIRT5 SLC20A1 PRTG NAGK MFAP4 MFAP1 OFD1 SNAP25 SNAP29 TNFSF10 CMBL LDLRAP1 ATN1 TNIP1 MAN1B1 LBP ACIN1 ATP1B2 TFB1M MORN2 SNX1 SNX4 TIMELESS
PHKG2 DLAT FABP5 SEC61B GRIA2 NEU1 MED12 MED17 MED19 ADH1B SLC30A4 SLC30A7 SLC30A6 SCNN1G EML1 EML4 HLA-DPB1 KAAG1 CNN3 TUBB6 APTX SH3BGRL3 OLFM1 SPOCD1 KMT2A
KMT2E RPP38 CT62 HEXIM1 CRLS1 ARMC6 LRG1 GUF1 MLST8 CEP152 DICER1 HP1BP3 CHGA MSN CEP20 AQR MPPE1 CBLB LILRB5 DNALI1 KREMEN1 SULT1A1 NOL7 FAM156A CDC45
DPYS YLPM1 TCL1A PRL HSD3B1 HSD3B2 C6orf58 VEZF1 NUDT2 NUDT3 NUDT5 MEF2C FETUB CFAP20 APOA4 SLC16A9 SLC16A3 SLC16A4 ARHGAP30 ARHGAP35 TTN SLC15A2 SLC15A4 SLC22A13 ABCF1
PJA1 PAX8 LRCH3 ZNF107 GARIN6 C19orf25 PLEKHJ1 FN3K RNF41 ATP5MK MUC5B SCAPER REPS1 TEF NUP210L CCDC148 FAM3C OSBPL2 MICOS10 GJB1 ZNF75A PSMC6 TMEM174 CDKN2B EDEM2
IGKV1-5 RIPOR1 AGTPBP1 EHHADH NME5 NME7 NME1 NME9 PID1 GSKIP TIAM2 ATG10 FRMD8 THRAP3 AIF1L CPT1A IFT25 CFAP276 DRC2 EP400 SLC25A46 SLC25A47 PDZD9 ATP8A2 SBNO2
SBNO1 ZBTB44 ZBTB48 MRPL55 IQCE IQCH FDX1 PPP1R1A AREL1 LEPR CRISP1 NIBAN1 MYBPC1 USF2 AMBRA1 SLIRP CCNB3 PZP LIMA1 ATP9B DDT LAMC2 LAMC3 RWDD4 MTSS2
PDRG1 TGIF2LY TGIF2LX CASP4 CASP2 CASP9 AKT3 UPB1 KRT28 KRT26 KRT27 KRT24 KRT25 HYAL2 HYAL1 PNMA1 PNMA2 DEGS1 OSGIN1 RUNDC3A C17orf58 CNTNAP3 LINC02693 BLZF1 DPEP1
HORMAD2 GLYAT IFNAR1 ACVR1B SERPINE1 DMAP1 ARIH2OS PDLIM3 MCCC2 ZDHHC4 TTC39B CDC123 NKAPD1 BKGD QKI PPFIA1 HGS HGD SLU7 IER2 IER3 CILP ZNF462 PKP4 TMT1A
TMT1B RAMAC FILIP1L NOXO1 RAB13 SUZ12 TMEM245 DCBLD1 MIIP PCDHB2 PCDHB6 EPPIN NAXE PDCD2L PON1 PON3 CPNE3 ZNF668 ZNF664 FAM177A1 SLMAP IFT74 DCAF4L2 SNX9 UGT1A9
MCEE PDIA2 C1orf116 MUC2 MUC1 TSG101 ADRB2 ZEB2 C4orf46 SPMIP2 CXXC5 HOMER3 HOMER2 DIPK2A THAP7 TRIM14 RCBTB1 KHNYN UQCRFS1 DDX42 AKR1C4 AKR1C2 PPP1R9B ATXN2L PRMT7
TMEM176A TMEM176B XDH NANOS1 DHX58 NUP54 GCDH PCYOX1 DMGDH PLIN2 SMAP1 SMAP2 CYTIP PTGES JUND MOCS2 CD1C CELF2 ERG28 RHOF ADISSP RAB5IF N4BP1 HEATR1 FUCA2
IKBKB IKBKE SMARCAL1 PLAGL2 MADD SERPINA10 SERPINA11 ADHFE1 H1-0 CHAMP1 SEMA6A ADCK5 SCN2A LMAN1 PRPF31 PASK IGHV7-81 BABAM2 SIK1 SIK3 CUTA BPGM IFITM1 HPCAL4 OGDHL
CEP68 C14orf132 CTRL ZFYVE1 CCDC88A MRPL41 SLC26A6 HTT POM121C ELL PEMT CLTRN TMEM25 ESS2 PPP3R1 SCG5 SCG3 BYSL SCGN VTA1 BNIP3 NAB1 AKAP13 AKAP10 ZSCAN5A
LNP1 GLS2 WDR87 WDR82 UHMK1 USP25 USP21 CCSER2 ARHGEF7 ARHGEF3 CDH3 LCE1D ECSIT JTB CILP2 ZNF500 ZNF503 FGD4 FBRSL1 SLC5A6 CARD14 GLCCI1 SLC6A2 SLC6A1 FMNL2
OBI1 MED28 MED20 MED22 MED25 SEPTIN4 EPN1 ALDH4A1 MPST HMGXB3 HMGXB4 YES1 ECT2 STAM2 ZCCHC8 SLC7A5P2 ARID3B NECAB3 C7orf25 MUTYH AKT1S1 SPOCK3 FNBP1 FNBP4 APOOL
ZNF746 YTHDC1 NR3C1 EGFLAM ATP6V1A IL11RA PDE6H RBM17 RBM15 RBM18 SUCLA2 SELPLG RRN3 P3H1 ASNSD1 SCAND1 STK17B IAH1 CYB5R4 MLLT10 MLLT11 CD96 C6orf62 SOX9 SOX5
INHBB INHBC CRTC2 NCALD MAL2 GGNBP2 AMN1 NUSAP1 STKLD1 BAZ1B ABCC6 ABCC2 ABCC3 GOLGA1 GOLGA2 GOLGA3 GOLGA4 ENPP1 DNM1 IL4I1 RCOR3 CRYAB SLC33A1 STRA13 ELF2
MICOS13 CFL2 PLEKHG2 FOLR1 RNF13 CAMK1 CAMKV CFAP144 EOLA2 COL4A2 HIBCH CCDC116 ODAD1 XPNPEP2 GGCX KHDRBS3 EIF2B4 EIF2B5 IFT140 TMEM14B CFHR5 TMEM144 TMEM141 FAM32A ZMAT2
CPPED1 MBNL2 MBNL3 HABP4 HABP2 SRSF4 CLNS1A ZNF586 H2AC18 SLCO1B3 PIGK PIGM PIGR PLVAP NTRK2 NHP2 HNF4A MIR1273D HELLS TMA7 TALDO1 MBL2 ZNF517 CRYZ CRYM
WEE1 EIF2A CETN2 CETN1 UCK1 DNAJC5 DNAJC7 DNAJC3 RNF157 SPAG16 CDK5RAP2 BAD NEO1 ATP6V1B1 SEC61G ME1 HAAO ADAM30 TAOK1 SLC22A11 NSMCE1 ARHGDIB ANOS1 TANC2 ZNF91
FAM153B ERBB2 ERBB3 SMPDL3B SELENOS ZCWPW1 PKNOX1 MED13L VPS4A VPS4B C1orf216 PPP1R15A KLF10 KLK1 DIPK1A NDUFS1 NDUFS3 NDUFS6 NDUFS7 GASK1B ZRANB3 ATP9A MICAL3 ISCA1 PITPNM2
DDX47 DDX46 PTEN ELAVL2 LSM14B LSM14A DNAI2 REG3A SULT4A1 SPSB3 HINT3 PLEKHO1 IZUMO4 PYCR2 PYCR1 TMEM229B TBP AZI2 LINC01560 PLAAT5 FEZ1 RAB4A RBBP8 RBM34 GGTLC2
TENT4A PPP2R5A LCMT1 NAMPT MPRIP CHORDC1 MLLT6 LRFN4 NKX2-2 ASPHD1 TMEM9B PEX2 PCDHB14 EIPR1 RRAGA GGT2P GGT1 PTPRS PTPRG PTPRC PTPRN DNAAF19 IFT22 GAPVD1 DMPK
GGTLC1 GGTLC3 DYNC2I2 WDR37 TLE2 TLE1 PCDHB10 TFPI PWWP3B LTBP3 CRAT MBD4 MBD6 REXO1 REXO4 SLC25A17 SLC25A15 SLC25A13 SLC25A11 SLC25A10 DEFB1 ZNF280B C4orf17 FIG4 CLDN1
SNX21 DDX19A TRIM69 UNG ITK LCAT RDX KIZ VIRMA TNFRSF19 CHODL POLR2J3 HPRT1 FOSL2 NDUFA10 ISOC2 MAD2L1BP FNTA AKR1D1 PDE9A TAF6L DAO BBS2 BBS4 CLDN8
PPP4C MAZ MAF MAL HPR CTH RAB11FIP3 AASS CLIP4 CD47 FPGT TBL1X FAR1 FAR2 PAK1 PAK2 PAK3 AXDND1 ARID2 GLYCTK GAS7 GAS6 ACTA1 WASHC2C LYSMD2
SMARCA1 SMARCA2 FYB1 GOLGA6L9 COL6A3 CKM UNK ARHGAP5 ARHGAP1 MRPL9 CBLN1 CERT1 GFUS SLC22A25 TMSB4XP8 NR1I3 C10orf62 UROC1 POLR2F POLR2I POLR2K POLR2J VBP1 CIDEB SIN3B
SIN3A RPS26P6 ANKIB1 MIB1 MIB2 CYP3A7 CXCL12 CXCL14 CXCL16 ZIC3 ACP5 ACP1 GLS TMEM11 ZNF638 MEX3C AIFM1 BTRC UBLCP1 MTMR9 MTMR4 MTMR3 GGACT TACSTD2 FARP1
SNAP47 DEPDC1 STXBP1 ENY2 CCZ1 ICE2 CDK9 RERE PRKCB SGSM2 PRKCQ CFAP184 CCDC91 ZNF577 GPATCH4 FAM162A ILK RABEP2 RABEP1 SNRK SAT2 F8A2 CENPB PI4K2A CENPP
NUP205 ARID4B PLEKHA5 UBXN6 PLEKHA1 JAZF1 MAK16 ANLN SSBP1 ERRFI1 ZNF771 FBXW10 FBXW11 BAZ2A BAZ2B CYP11A1 GZMB LMF1 PLGLA PGP NDUFC2 MIF MAPDA GREB1 ZNF20
ZNF28 RNPEP RNF113B SLAMF1 FKRP HDGFL3 PODXL CREBZF SLC9A8 SLC9A9 C12orf57 TBX3 PRRT1 FAS CFAP43 FAH COG6 CFTR C1QL1 TLCD3B COP1 ZNF253 ZNF256 AR CREB3L4
DUS2 IWS1 LECT2 PRR13 TRIR TIMM10 RNF20 TMEM41A TMEM41B CNOT8 DDX11L1 RASAL2 SLC12A2 STK24 TUBB2A GABARAPL3 DVL1 PSME2 PSME1 MTSS1 GRHPR FURIN NUP42 CCR9 CDS1
S100B ATP2B1 PTPRN2 IDS SORL1 DLC1 NUB1 ID4 ORC4 ORC5 ORC3 GSTK1 CELA2A RRBP1 TACR1 KIAA0586 PCK2 ESRP2 CHLSN ZMPSTE24 MRPL34 MRPL33 THOC1 THOC7 SAA4
YTHDF3 YTHDF1 SELENON PHLDB1 PHLDB2 MTMR12 MTMR10 PTCHD3 ST3GAL5 BCKDHA MON1A MON1B RBM47 PPM1F PPM1B PPM1K PPM1H C2 C6 SEPTIN11 SH3D19 AP3B1 AP3B2 SPAG7 CD320
NFKBIA HIF1AN DENND3 PPP1R16A NUCB2 SOCS7 SOCS1 SOCS3 PTN ABHD12 ITPR2 ANKRD20A20P STPG1 PGRMC2 NSUN5P2 PCDH11Y HID1 DDTL ARFIP1 TRIP10 TRIP13 NCLN ARMC12 MGLL MSH5
PACSIN2 H2AC21 TOE1 HAL LRRC71 PNPLA2 PNPLA4 SFPQ PRKRIP1 COX8A FOXK1 PIM2 TMEM116 SLC35A5 SLC35A1 ABCB11 PMP22 TNPO2 SPA17 METTL9 METTL5 PCSK1N RPF1 RPF2 ZNF689
ZNF683 AP5M1 POP7 POP4 DLK1 SMC3 SMC6 ARL8A HNF1B PTK2B MKLN1 PROM1 SLC41A1 CDC42BPA CDC42BPB TXNRD2 TXNRD3 UBE2E2 RPL7L1 CCDC42 CDKL5 CDKL2 FBXO28 FAM107A IQGAP1
TUBA4A POU2F1 PCCA RNF181 BMPR2 SYT11 ATP6V1G3 ATP6V1G2 LAMTOR5 NDN AIMP1 CBS PRDM6 PICALM MRC2 ANAPC11 MYC RHNO1 HADH KL TBC1D1 MRPS33 RTL8A RTL8C SNUPN
LSM12 PRPF38A PRPF38B GPM6A GPM6B GATA6 GATA4 GATA2 TAF13 TAF12 TAF10 FH MDK LAMA2 TAF1C F3 TRIOBP BAALC DYNLRB2 DYNLRB1 CCN1 ABR C1QC C1QA ADORA2A
CLOCK SH3BP5 FASTKD5 FASTKD2 CYB5D2 MAPK7 PAF1 AATF GNB1L UNC119 UGT2B7 BST2 KDM4C KDM4B ARLN VWA5A TNIK TYW1 IFTAP SERPINA7 SCAMP3 SCAMP1 TSPAN7 L3MBTL2 CINP
RASD1 BUD31 DDIAS RAB35 DOK4 RAB3C RAB3B ARMC8 ARMC2 ARMC3 RANGRF HSPA4 KHDC4 PPP2R2D PPP2R2C EEF2KMT DAP3 TOP1 PELI1 UXS1 ASB3 ASB1 ASB8 ASB9 ZNF609
PROC CYLC1 CYLC2 GPCPD1 NBPF10 DNAI3 CFAP251 SLC25A2 KIF5A MASP2 IFNGR1 IFNGR2 FSAF1 USP48 USP47 USP46 ZPR1 TPRG1L ATG3 TEX55 C3orf38 ACSL4 ACSL5 TRIM39 NEBL
NEDD4 PROX1 DECR2 COMMD6 ZMYM3 SEM1 ANO9 ANO1 HIP1R CSGALNACT1 C1QTNF9B RGMA ST7L APOBEC3C LPIN2 NUP35 NUP37 SLC1A4 SLC1A5 SLC1A2 SLC1A3 CCNL1 NOMO3 BAZ1A LELP1
CEACAM1 CREBBP TMEM126A PLCZ1 SF3B4 SF3B1 FAM220A CNIH4 MLX EDRF1 FMOD FMO5 JADE2 JADE1 SHQ1 STX1B LSM3 CCDC137 STX12 DPP9 DPP4 SUOX DPP7 STK39 SLC71A1
NDUFB10 BRAT1 STMN4 STMN3 STMN2 DNAAF1 BCAM AMY1A CFAP97 HEYL DUSP9 DUSP5 DUSP6 RBL1 MTF2 TMEM106A SEMA4A SEMA4D ZNF195 PDS5B TSTD2 KIFBP KCNQ2 OTUD5 HTRA1
HTRA2 SPCS3 RCVRN BZW2 RAD17 CRAMP1 RSU1 LDB1 LIN9 SEC62 HRNR MYH4 SATB1 PIP5K1C PIP5K1B PHF10 PHF19 TIA1 UBN2 UBN1 PITHD1 CYP21A2 SUGT1 CC2D1A CCER1
BCCIP NADK CTDSPL2 DIP2C ADPRS CEP85L AHCYL2 STUB1 CAPN7 CAPN5 DLEU1 SEPTIN12 FAXDC2 GRAMD2B CLDN12 CLDN11 CLDN16 JRK C1GALT1 PIM3 FKBP2 FKBP3 C9orf78 PRRC1 TBCE
AK5 PANK2 GPX3 GRAMD1B TUBGCP3 FLAD1 HPS5 HPS4 NCKIPSD YIPF5 YIPF6 SDR39U1 SPTAN1 SUDS3 YPEL1 MRTFA MDC1 RPL10L RALGAPB PRPSAP2 FAM13B COA8 PTH1R DDC STAT4
STAT2 HTATSF1 PDE4B MT3 ALDOC HAO1 HAO2 TMOD2 ZNF76 EP400P1 LNPK ELFN2 BTBD6 BTBD1 BTBD3 BTBD2 VCAN NFIA SELENOK SELE NFIX OPA1 ITGA1 CHST3 ITGAV
GSDMD PTPN11 MPDU1 PDK3 DDIT3 FCER1G PSMB8 SH3KBP1 TMEM165 FOXN3 MB ITCH CHMP4B ZNF302 FUBP1 SRRD RHEX FKBP11 FBXO17 EPB41L1 PCSK2 CCNA2 LAMB1 MPHOSPH9 MGA
TNNT1 TESC KRT36 MACROH2A2 MCCC1 PLA2G2A HES1 SERPINB1 HLA-F ZNRD2 ACTN2 ABLIM3 ADGRL2 SIPA1L1 MPC1 ALG3 ALG5 SLK SNRPD3 MARK4 IGBP1 WDR18 USP9Y H6PD PBLD
GPC3 PSMD14 PSMD12 NHSL3 TRIM8 PPA2 CSF1R DPH1 DCC FMR1 LYPD1 RGS1 IFI30 AKR7A2 H1-3 BCL2L12 BLOC1S6 FBN1 HIGD2A MESD NID2 NID1 CTSK CTSZ CTSS
UBA6 PDP1 UBA3 LYZ NFKBID PLAC8 FERMT2 KLHDC8A FXR2 SI NRP1 NRP2 AGAP3 ROCK1 MORN4 DOCK8 DOCK1 DOCK7 ACSBG1 SMIM19 RUSC2 TDP2 AMN EPHA2 ARL13A
MXRA7 ITGB4 VSTM4 GADD45G ITGA11 MAML1 HERC4 REX1BD PTPN23 MAPT HLA-DQA2 MYCBP2 SUPT4H1 TRAPPC9 RSF1 KLK4 ZNF595 TTC14 SLC31A2 INF2 SFRP1 KIAA1217 EPCAM KLK10 TGFB1I1
MRPL10 MRPL11 MRPL14 MRPL19 EMILIN1 P2RX5 SLC45A4 DSP PDAP1 FADD TIPE1 OCIAD2 CHI3L1 VPS26C ZDHHC20 ZNF141 SOD3 KCNN4 CUZD1 CCL19 CREB3L2 RUMY3 CCDC180 DAB1 TMEM135
HCLS1 ATRX PREP NBAS NIF3L1 NOSIP SEL1L VHL SNX32 RNASET2 CCNDBP1 NUS1 HSD17B3 ZFHX2 MRPS14 MRPS12 NIPBL CKAP4 CD53 ATAD2 MTIF2 ABTB1 LAIR1 CALHM1 CALHM2
DELE1 DVL3 INHA SLC4A1AP OARD1 CAMK2G CAMK2B WFDC2 VPS25 SYF2 CEP15 MRPS18A RAB22A FIS1 LEPROT NAA25 QDPR STAMBPL1 STK38L CNOT12 CRYBB2 VNN1 TBC1D10B CEP250 HEG1
KNL1 NUDT16 DSN1 SLCO2A1 GLRX5 PIH1D1 S100A13 SERPINB11 ADGRA3 SYNE3 ULK1 MYBBP1A GRTP1 HDAC7 POLD4 CTNNA2 MAN1A1 DYDC1 RAP1GAP TPRG1 NMT1 PLAU MZT2A ZNF708 RNF111
PHLDA1 SMAD5 FYCO1 PNP CNPY2 CDC5L ARHGAP24 ZNF135 NAIF1 CCL21 RND3 KIAA1549 LRRC47 PALM3 ICMT LLGL2 BDH2 SAMHD1 H2AX ODAM CCDC50 MRPL40 AURKB CHN2 LRRC32
IL13RA1 LMNB1 MRPS26 ZNHIT1 TTYH3 MANEA CLPX HHIP ALDH1L2 GNG5 SNHG12 CYBA HSPB8 TAF3 FNIP2 PDCD7 TMEM52 LRATD2 FOXO1 DMTN MANBAL C1orf122 CALML3 SYCN ACSM5
TRIM22 EPB41L4A-AS1 ASH1L WDFY3 TBCC TBCB ALOX5AP ZXDC IFI16 LRRFIP1 ERP27 ABCA10 TXNL4A PARL RAB8B PLOD2 PIK3C2A PEX11B SFN MT1X MT1M MT1F BLVRB CERCAM ETS1
MMP1 PPFIBP1 SAAL1 BLTP3A HS3ST3B1 TSEN34 GSK3A ZBTB1 VCAM1 TMX3 TLCD2 CIAO2A APOL3 COL5A1 NAT14 FAM227B CD8A GALNT11 PPL AFG3L2 PIK3R2 CGN ADA2 ARL6IP4 MAPK8IP3
SEC31B ABCD1 BIN2 HLA-DMA TK1 DNAJB4 CFAP97D1 PTPN7 PTPN6 SYNRG SKIC3 KIF18B RAB28 NENF ANXA1 ANXA4 ANXA9 PYGL PFAS CDC27 CDC26 TNS2 ANGPTL4 GPRC5A GPRC5C
RIOK1 IL32 CLN8 JMJD1C FLNC APLP1 UROS KLHL26 POLB LMCD1 ACAP2 LPL DDAH2 ARL4C KIF11 KIF1C CD109 SLC25A22 ICAM1 MAP4K3 ZFC3H1 PDE8A PDE8B MED8 MDN1
AXIN1 CSTB IFI27 CD36 CD37 CD3D ATOX1 GALM CD22 FXYD5 MAFB MAF1 POLR1C NR2F6 EFR3A DHRS3 NABP1 SNAI2 MS4A6A ITPA MAP3K2 DEAF1 SMCO4 IL23A C1orf35
CCDC82 CCDC80 TOMM22 STYXL1 DGKZ IDH3G TXNDC16 DDX54 NPY CPAP CENPF CENPE TRIB1 MYO9B ATAD3C UGGT2 UPP1 LYPLA2 UBASH3B CLN6 ABCA6 ABCA5 SPON1 VLDLR DERL2
FBN2 IGLC1 INTS1 MYL2 MPP1 SUMF1 YJU2B PLXNA1 MAP2K3 TCEAL8 CAND2 ATG4D CFLAR RAC2 VCX PBX3 CLCN5 MRPL28 RNF130 MRC1 MYO1E LGALS9 LGALS2 TAX1BP3 EIF1AY
BMP6 CHD2 PRDM10 LMBRD1 DIO1 CYSTM1 SESTD1 GINM1 HLA-DRB5 HYPK DDX28 AFF1 HEPHL1 GPANK1 COL15A1 CDKN1C S100A8 S100A4 TUSC3 STX8 TMEM140 TASOR HMGN5 MX1 CRIPT
FAM89B CRIP2 GCC1 DNAJB11 MDM4 CPB1 CR2 ASPSCR1 CSNK1E BCHE PARP14 RGPD2 RGPD1 RGPD8 SPNS1 RAB21 RAB26 RABGAP1L COX11 COX17 TGFBR2 GMFG GMFB TDRD6 MFSD6
MKI67 ATF6 F7 GFPT2 EPS8 PARM1 TRA2A CD2BP2 IRS2 ZNF799 TRPV2 UBE2W NDUFA7 CRIM1 C16orf89 HAUS3 COX6A1P2 ARHGEF12 SLC39A4 MTHFD1L CAD COA1 ARSD TRAM2 TGFB1
VAMP1 CRYL1 FBXO9 SLC20A2 TNFSF13 SFXN4 SFXN2 SNX8 FABP3 PPP4R3A MED10 MED14 EML6 COPRS OLFM4 EFNA1 RO60 NNT RPP30 TNC GCSH MEI1 KSR1 NUDT9 COL16A1
DSG2 MTTP IL17RD NCOR2 FAM3A OSBPL5 TUBB4B AADACL2 LMO7 CCL2 NME2 EPB41 GSTM2 GSTM5 VDR SART1 OR10A5 PDZD11 ZBTB43 ZBTB47 P4HA2 PPP1R1B ATXN7 CRISP3 EBAG9
EEFSEC PCBD1 SMARCD3 C4A BACE1 PKP3 ELMO1 PLXDC1 LSM1 DCBLD2 TINAGL1 URM1 PON2 PNMA6A NBEA OSBP EHD3 FAM120A2P CD160 CD163 RIDA DNASE1L3 AIG1 THAP4 TRIM11
PGAM4 EPS8L2 CAMP HMGCL LYPD6B PRICKLE1 SPINK1 PLIN4 PLIN1 AKR1C3 H2AC12 H2AC11 H2AC6 PLCG1 IMPA2 FIGNL1 INPPL1 ADGRE5 COQ10A FBXL2 MRPL45 SLC26A7 NEK1 SQOR VCY1B
NAB2 IYD AJUBA ARHGEF1 PROKR1 CDH6 SUPT6H MAPRE3 MAPRE2 NR1H4 RNF213 RENBP INTS15 ST14 PLEC TNFRSF13C TRPS1 GCLC CSRP2 RAP1GDS1 RBM19 LILRA4 STK17A CD4 ZNF287
ELF1 ELF3 AIP LAPTM5 COL4A1 HLF VMA22 MCM10 ATP6V0E2 GGCT TMEM14C TMEM147 S100PBP SRSF9 MTRF1L PLAUR PIGB PIGH AKAP7 AKAP9 GOSR1 SYCP2 USH1C UCP2 FAM3D
KLF11 GBE1 NDUFS4 NDUFS8 SNRPC SNRPF SNRPG SNRPE ZDHHC16 NFIL3 ATP13A3 LIPC ZNF431 TRIO TXLNA OR4N4 TENT4B LRBA PTGFRN RRAGC TINF2 ISG15 WDR33 LTBP2 VIP
CLDN2 CLDN3 MAGEB1 IRF1 IRF8 SNX22 ACMSD PPP4R1L ATP1A1-AS1 RHOBTB3 AGL AGA CD48 FYN PSAPL1 CUL7 MRPL1 CD79A SLPI RPS6KC1 DOLK ENOSF1 TMEM237 TAB1 PEPD
UACA ING2 LACTB2 SACS STXBP5 CDK1 DMBX1 KCNAB1 KCNAB2 GPATCH8 PDZK1IP1 DTX3 CENPC NHLRC3 PLEKHA7 UBXN1 ECI1 DGUOK MYH10 MYH13 MYH14 BMI1 CGNL1 HSPB6 SH3TC1
SNCA UIMC1 CCNT2 FAP ZNF254 CREB3L3 CREB3L1 BPHL LSP1 CNOT3 CNOT6 LRRCC1 CCDC126 STK26 PRR4 CYP4V2 POLD1 ID3 ID1 OPLAH DMKN MRPL32 ST3GAL2 WIPF1 VCX3B
VCX3A HSDL2 ITPR3 ITPR1 ARHGAP15 FMR1NB ZNF121 DNAL4 RESF1 PNPLA8 FOXK2 CFAP52 HCFC1 MYO18A SRGAP2 SMC2 RCC1L HNF1A UBE2E3 ZG16B PCMTD1 PILRB MRPS30 HSPA12A FRMD4B
CCND3 ABCA8 ABCA9 LAMA1 LAMA4 F5 CFC1 TSPAN4 TSPAN8 ZNF443 RAB32 RAB31 VSIR VASP TAPBP ZUP1 TFF3 ABCC11 COMMD8 LEAP2 TMEM126B SRGN STX17 DPP6 ELOVL1
UFL1 SEMA4F KIR2DL2 TNNC1 CXCL13 ATP5MC1 MYH2 MYH6 MYH7 BAGE3 WDR83OS CLDN10 PHIP TYROBP RCAN1 PARVB YIPF4 MRTFB RAG2 HAT1 MYO5B GBP1 GIPC1 MYF6 LCN2
MYH1 MYH8 CSPG4 TNNT2 ORC1 HDAC10 ELOA3BP KIF20B ELOA3P MYH3 ADCY3 MT1G PCSK1 PDCD11 ZFYVE19 DRP2 MSRB1 ABO PPAN MYH7B TYMP HTN1 CST2 PPAN-P2RY11 ZNF676
TGM5 IGHA2 CXCL8 CEP295 ENAM SIX1 REG3G CRACR2B TMLHE KRT32 MAGEC1 FOSL1 CDK2 SMCHD1 ZNF525 HS3ST3A1 POLM BIVM NCKAP1L ZNF181 SSTR4 VCX2 OVGP1 AMY1C IQGAP3
ADCY8 FBN3 DMRT3 NRDE2 IGHV3-7 HLA-DMB SSBP4 PRH1 BPIFB2 CST4 COCH NEUROD1 MYL5 MUC20 ZFAT TRIM77 ORAI2 DCDC1 SLC26A4 LCTL FAM223B CASP14 THBS2 TSEN2 NLE1
TCAP TRBC1 TRBC2 IRAG2 CCL28 SH2D3C TCF7 ARHGAP4 CSF3 GPHA2 MUCL1 TRAF3IP3 TCN1 IGHM GLRA2 FCGBP SCGB3A1 CD79B NBPF8 CXCL9 SOX17 ISG20 LAT FMNL1 GNGT1

Set: gland
A cell, group of cells, or organ of endothelial origin that selectively removes materials from the blood, concentrates or alters them, and secretes them for further use in the body or for elimination from the body. (BRENDA Tissue and Enzyme Source Ontology, BTO_0000522)
